Organism: Canis lupus familiaris
Source: Gene Ontology annotations
Aspect: biological process
Evidence codes: IEA electronic annotation; ISS sequence or structural similarity

Genes annotated directly (4):
- HGF (hepatocyte growth factor): involved in, IEA
- PDGFB (platelet derived growth factor subunit B): involved in, ISS
- PDGFRB (platelet derived growth factor receptor beta): involved in, IEA
- PRKD2 (protein kinase D2): involved in, IEA

Further genes annotated to more specific terms (2):
- ATM (ATM serine/threonine kinase)
- FBXO4 (F-box protein 4)

GO term: positive regulation of DNA biosynthetic process
Any process that activates or increases the frequency, rate or extent of DNA biosynthetic process.
Identifier: GO:2000573
Synonyms: positive regulation of DNA anabolism; positive regulation of DNA biosynthesis; positive regulation of DNA formation; positive regulation of DNA synthesis
Parent terms: is a positive regulation of macromolecule biosynthetic process; is a positive regulation of DNA metabolic process; is a regulation of DNA biosynthetic process
Regulates: positively regulates DNA biosynthetic process
Child terms with annotated genes: positive regulation of telomere maintenance via telomerase (2)
